Organism: Homo sapiens
Source: CellMarker 2.0
Tissue: Peripheral blood
Condition: normal

Marker genes (1):
- PTPRC (protein tyrosine phosphatase receptor type C): reported as CD45; experiment (PMID 34012444)

Cell type: Circulating plasma cell, Peripheral blood
Papers: Immunological Biomarkers of Fatal COVID-19: A Study of 868 Patients. Frontiers in immunology 2021 (PMID 34012444)
